Disease: social phobia
Species: Xenopus laevis
Database: Alliance of Genome Resources disease annotations
Description: A phobic disorder that involves social anxiety occurring only in specific public or social situations, interactions with others or being evaluated or scrutinized by other people.
Identifier: DOID:11257
Synonyms: social anxiety disorder; social anxiety disorders; social evaluation fear; social evaluation phobia; social phobias; sociophobia
Parent terms: is a phobic disorder
Evidence codes: IEA electronic annotation

Associated genes (2):
- cntnap2.L (contactin associated protein 2 L homeolog): implicated via orthology, IEA based on CNTNAP2 (Hsa)
- cntnap2.S (contactin associated protein 2 S homeolog): implicated via orthology, IEA based on CNTNAP2 (Hsa)
